IP6K2
Homo sapiens, Harmonizome dataset Pathway Commons Protein-Protein Interactions

inositol hexakisphosphate kinase 2. This gene encodes a protein that belongs to the inositol phosphokinase (IPK) family. This protein is likely responsible for the conversion of inositol hexakisphosphate (InsP6) to diphosphoinositol pentakisphosphate (InsP7/PP-InsP5). It may also convert 1,3,4,5,6-pentakisphosphate (InsP5) to PP-InsP4 and affect the growth suppressive and apoptotic activities of interferon-beta in some ovarian cancers. Alternative splicing results in multiple transcript variants encoding different isoforms. [provided by RefSeq, Jul 2008] (NCBI Entrez Gene Database, 51447)

Link: http://www.ncbi.nlm.nih.gov/gene/51447
Set type: interacting protein
Association: protein-protein associations from low-throughput or high-throughput protein-protein interaction data
Measurement: association by data aggregation

Genes (11):
- GABRR1 (gamma-aminobutyric acid type A receptor subunit rho1)
- TP53 (tumor protein p53)
- CSNK2A1 (casein kinase 2 alpha 1)
- UBC (ubiquitin C)
- HSP90AB1 (heat shock protein 90 alpha family class B member 1)
- RPS27A (ribosomal protein S27a)
- NRF1 (nuclear respiratory factor 1)
- LNX2 (ligand of numb-protein X 2)
- PLSCR1 (phospholipid scramblase 1)
- HSP90AA1 (heat shock protein 90 alpha family class A member 1)
- TRAF2 (TNF receptor associated factor 2)
